Compound: Masitinib
Species: Homo sapiens
Database: DSigDB
Evidence: kinase inhibitor profiling, RBC panel

Targets (3):
- CSF1R (colony stimulating factor 1 receptor): 8.38% of control activity at 0.5uM
- LCK (LCK proto-oncogene, Src family tyrosine kinase): 7.63% of control activity at 0.5uM
- PDGFRA (platelet derived growth factor receptor alpha): 1.64% of control activity at 0.5uM
